CLN8 disease ORPHA:228354
Homo sapiens, Enrichr library Orphanet Augmented 2021

Set type: genes associated with a disease
Resource: http://www.orphadata.org/

Genes (101):
- FGD4 (FYVE, RhoGEF and PH domain containing 4)
- ZNF8 (zinc finger protein 8)
- ZNF793 (zinc finger protein 793)
- ZNF397 (zinc finger protein 397)
- GNPTG (N-acetylglucosamine-1-phosphate transferase subunit gamma)
- C12orf76 (chromosome 12 open reading frame 76)
- TPTEP1 (TPTE pseudogene 1)
- LRRK1 (leucine rich repeat kinase 1)
- C4orf36 (chromosome 4 open reading frame 36)
- TPCN2 (two pore segment channel 2)
- CCDC200 (coiled-coil domain containing 200)
- NOS1 (nitric oxide synthase 1)
- ICOSLG (inducible T cell costimulator ligand)
- INKA2 (inka box actin regulator 2)
- INO80C (INO80 complex subunit C)
- ASAH1 (N-acylsphingosine amidohydrolase 1)
- C15orf40 (chromosome 15 open reading frame 40)
- SNX27 (sorting nexin 27)
- ZSCAN10 (zinc finger and SCAN domain containing 10)
- SNN (stannin)
- NADSYN1 (NAD synthetase 1)
- FAM131A (family with sequence similarity 131 member A)
- ZNF677 (zinc finger protein 677)
- PLXDC2 (plexin domain containing 2)
- SLC1A6 (solute carrier family 1 member 6)
- KCNB1 (potassium voltage-gated channel subfamily B member 1)
- TVP23A (trans-golgi network vesicle protein 23 homolog A)
- VRTN (vertebrae development associated)
- CHFR (checkpoint with forkhead and ring finger domains)
- MTHFR (methylenetetrahydrofolate reductase)
- MED28 (mediator complex subunit 28)
- IRGQ (immunity related GTPase Q)
- CACNA1A (calcium voltage-gated channel subunit alpha1 A)
- HHLA1 (HHLA1 neighbor of OC90)
- ACOT11 (acyl-CoA thioesterase 11)
- ATP6V1B2 (ATPase H+ transporting V1 subunit B2)
- PRDM14 (PR/SET domain 14)
- UVSSA (UV stimulated scaffold protein A)
- ATP9B (ATPase phospholipid transporting 9B)
- WDFY2 (WD repeat and FYVE domain containing 2)
- SLC43A2 (solute carrier family 43 member 2)
- LMBR1L (limb development membrane protein 1 like)
- PCDHA4 (protocadherin alpha 4)
- APELA (apelin receptor early endogenous ligand)
- A2ML1 (alpha-2-macroglobulin like 1)
- MTMR9 (myotubularin related protein 9)
- ABHD12B (abhydrolase domain containing 12B)
- IBA57 (iron-sulfur cluster assembly factor IBA57)
- SLC37A2 (solute carrier family 37 member 2)
- KLF8 (KLF transcription factor 8)
- NQO2 (N-ribosyldihydronicotinamide:quinone dehydrogenase 2)
- KCNK6 (potassium two pore domain channel subfamily K member 6)
- ZNF154 (zinc finger protein 154)
- CDKL5 (cyclin dependent kinase like 5)
- CRIPTO (cripto, EGF-CFC family member)
- ZBTB3 (zinc finger and BTB domain containing 3)
- PGPEP1 (pyroglutamyl-peptidase I)
- FLCN (folliculin)
- DDX25 (DEAD-box helicase 25)
- ZNF542P (zinc finger protein 542, pseudogene)
- CERT1 (ceramide transporter 1)
- DPPA4 (developmental pluripotency associated 4)
- CPAMD8 (C3 and PZP like alpha-2-macroglobulin domain containing 8)
- RNF130 (ring finger protein 130)
- C5AR2 (complement C5a receptor 2)
- ZBTB43 (zinc finger and BTB domain containing 43)
- CLN8 (CLN8 transmembrane ER and ERGIC protein)
- VPS53 (VPS53 subunit of GARP complex)
- JARID2 (jumonji and AT-rich interaction domain containing 2)
- ATXN3 (ataxin 3)
- LIN28A (lin-28 RNA binding posttranscriptional regulator A)
- RGS12 (regulator of G protein signaling 12)
- MED9 (mediator complex subunit 9)
- DRAXIN (dorsal inhibitory axon guidance protein)
- FAM221A (family with sequence similarity 221 member A)
- ADCY2 (adenylate cyclase 2)
- ZFP42 (ZFP42 zinc finger protein)
- SHISA9 (shisa family member 9)
- VENTX (VENT homeobox)
- SLC35E3 (solute carrier family 35 member E3)
- HNRNPA1P54 (heterogeneous nuclear ribonucleoprotein A1 pseudogene 54)
- ZNF814 (zinc finger protein 814)
- OAZ2 (ornithine decarboxylase antizyme 2)
- SFXN5 (sideroflexin 5)
- SLC27A1 (solute carrier family 27 member 1)
- HINFP (histone H4 transcription factor)
- ADA2 (adenosine deaminase 2)
- WTIP (WT1 interacting protein)
- SERINC5 (serine incorporator 5)
- METTL21A (methyltransferase 21A, HSPA lysine)
- TMEM192 (transmembrane protein 192)
- AP4S1 (adaptor related protein complex 4 subunit sigma 1)
- L1TD1 (LINE1 type transposase domain containing 1)
- CLN5 (CLN5 lysosomal BMP synthase)
- ZBTB8B (zinc finger and BTB domain containing 8B)
- GFOD2 (Gfo/Idh/MocA-like oxidoreductase domain containing 2)
- CROCCP3 (CROCC pseudogene 3)
- GPATCH2L (G-patch domain containing 2 like)
- MPV17L (MPV17 mitochondrial inner membrane protein like)
- SLC16A10 (solute carrier family 16 member 10)
- NANOG (Nanog homeobox)
